Organism: Danio rerio
Source: Gene Ontology annotations
Aspect: molecular function
Evidence codes: IBA biological aspect of ancestor

Genes annotated directly (1):
- tdp1: enables, IBA

GO term: 3'-tyrosyl-DNA phosphodiesterase activity
Catalysis of the hydrolysis of 3'-phosphotyrosyl groups formed as covalent intermediates (in DNA backbone breakage) between DNA topoisomerase I and DNA.
Identifier: GO:0017005
Parent terms: is a tyrosyl-DNA phosphodiesterase activity
